Organism: Danio rerio
Source: ZFIN single-gene phenotypes, by affected structure or process
Aspect: zebrafish anatomy

Genes whose perturbation gives this phenotype (14):
- fbl (fibrillarin rRNA 2'-O-methyltransferase): (disorganized) fbl<hi2581Tg/hi2581Tg> ZDB-PUB-180227-2
- fgf16 (fibroblast growth factor 16): (neuron differentiation decreased process quality) WT + MO1-fgf16 ZDB-PUB-141031-2
- fgf22 (fibroblast growth factor 22): (decreased amount) WT + MO1-fgf22 ZDB-PUB-231003-57
- fmr1 (fragile X messenger ribonucleoprotein 1): (morphology) WT + MO1-fmr1 + MO2-fmr1 ZDB-PUB-061031-11
- foxg1a (forkhead box G1a): (absent) foxg1a<sud24/sud24> ZDB-PUB-240222-6; (mislocalised) foxg1a<sud24/sud24> ZDB-PUB-240222-6
- gbx2 (gastrulation brain homeobox 2): (increased amount) gbx2<fh253/fh253> ZDB-PUB-180101-3; (increased distribution) gbx2<fh253/fh253> ZDB-PUB-180101-3
- hrh3 (histamine receptor H3): (calcium ion transport into cytosol increased occurrence) hrh3<uol1/uol1>; jf4Tg ZDB-PUB-200804-2
- kiss2 (kisspeptin 2): (mislocalised) kiss2<tlv10/tlv10> ZDB-PUB-200530-14
- med13b (mediator complex subunit 13b): (decreased amount) AB + MO2-med13b ZDB-PUB-140820-1
- nr2f1a (nuclear receptor subfamily 2, group F, member 1a): (increased distribution) nr2f1a<sud21/sud21> ZDB-PUB-240124-11
- rax (retina and anterior neural fold homeobox): (increased distribution) rx3<t25327/t25327> ZDB-PUB-161215-20
- tsc2 (TSC complex subunit 2): (increased distribution) tsc2<vu242/vu242> ZDB-PUB-200115-3; (dorsal region disorganized) tsc2<vu242/vu242> (AB) ZDB-PUB-101027-19; (dorsal region increased width) tsc2<vu242/vu242> (AB) ZDB-PUB-101027-19
- vwc2 (von Willebrand factor C domain containing 2): (forebrain morphogenesis decreased process quality) WT + MO1-vwc2 ZDB-PUB-170428-4; (mislocalised) WT + MO1-vwc2 ZDB-PUB-170428-4; (decreased amount) WT + MO1-vwc2 ZDB-PUB-170428-4; 2 more
- zdhhc16a (zDHHC palmitoyltransferase 16a): (decreased distribution) AB + MO1-zdhhc16a ZDB-PUB-151216-3; (decreased amount) AB + MO1-zdhhc16a ZDB-PUB-151216-3

Further genes annotated to more specific terms (1):
ankk1

Phenotype: ventral telencephalon
Brain structure which is the ventral part of the telencephalon and is consists of periventricular nuclei surrounding the unpaired median ventricle and those which have migrated away from the ependyma. From Neuroanatomy of the Zebrafish Brain.
Identifier: ZFA:0000304
Synonyms: area ventralis telencephali; subpallium
Parent terms: is a anatomical entity; is a multi-tissue structure; part of telencephalon
Child terms with annotated genes: periventricular nucleus of ventral telencephalon (1); peripheral nucleus of ventral telencephalon (1)
